# ASCL2-19796622 (part 1 of 2)

Organism: Mus musculus
Source: Enrichr library ESCAPE
Set type: gene sets from embryonic stem cell studies: binding targets, perturbation responses, interactions and screen hits
Resource: http://www.maayanlab.net/ESCAPE/

Up-regulated or higher (1817):
1600029I14Rik, 1700001J03Rik, 1700003F12Rik, 1700013H16Rik, 1700016A09Rik, 1700016G22Rik, 1700016J18Rik, 1700027A07Rik, 1700031C06Rik, 1700038P13Rik, 1700048O20Rik, 1700102P08Rik, 1700108F19Rik, 1810007D17Rik, 1810019D21Rik, 2010016I18Rik, 2210016H18Rik, 2210416O15Rik, 2310014F06Rik, 2310030G06Rik, 2310065F04Rik, 2500004C02Rik, 2510009E07Rik, 2610035D17Rik, 2900009J20Rik,
4831426I19RIK, 4833419E13Rik, 4833445I07Rik, 4930426I24Rik, 4930452L12Rik, 4930465M20Rik, 4930579C12Rik, 4930590L20Rik, 4930599N23Rik, 4932412D23Rik, 4933412E12Rik, 4933413J09Rik, 4933422A05Rik, 4933431E20Rik, 5031425E22Rik, 5033406O09Rik, 5330434G04Rik, 5430400D12Rik, 5730416O20RIK, 5830433I10Rik, 5830444B04Rik, 6030438J01, 6030498E09Rik, 6330444E15Rik, 6430548M08Rik,
6430571L13Rik, 6430710C18Rik, 6720468P15Rik, 7530416G11Rik, 8030474K03Rik, 9030625G05Rik, 9130230L23Rik, 9230110I02Rik, 9230117E06Rik, 9330133O14Rik, 9330159N05Rik, 9330161L09Rik, 9430021M05Rik, 9430027B09Rik, 9530019H20Rik, 9530039L23Rik, 9530082P21Rik, 9630013K17Rik, 9630045H20Rik, A130038J17Rik, A230087F16Rik, A330009N23Rik, A330017A19Rik, A330048O09Rik, A430061O12Rik,
A430110L20Rik, A4galt, A630001G21Rik, A730036I17Rik, A830018L16Rik, A830052D11Rik, A930007I19Rik, AA619741, AB041803, Abca4, Abca7, Abcb11, Abcb9, Abcg1, Abcg4, Abhd14b, Abhd15, Abhd3, Abi3, Ablim1, Ablim2, Abtb3, Acaa2, Ackr3, Ackr4, Ackr2,
Acod1, Acot12, Acp3, Acp5, Acss1, Acta1, Acta2, Adamts16, Adamts17, Adamts4, Adamts5, Adamts7, Adcy2, Adcy5, Adcy6, Add3, Adgrg1, Adgrg5, Adgrg6, Adgrv1, Adra2a, Afap1, Aff1, Agbl2, Aggf1,
Ago4, Agrp, AI413194, AI593442, AI646023, Aif1l, Aifm3, Airn, Ak8, Akap6, Alcam, Aldh1a2, Aldh1a7, Aldh1b1, Aldoart2, Alox12e, Alpl, Amigo2, Amn, Amot, Anapc2, Ank3, Ankrd2, Ankrd33b, Ankrd35,
Ankrd63, Anks6, Ano5, Anxa11, Anxa4, Anxa5, Aoc2, Aoc3, Aopep, Aox3, Ap3b2, Ap3m2, Apba3, Apbb1, Aph1b, Apobec2, Apof, Apon, Aqp3, Arhgap24, Arhgap29, Arhgap42, Arhgap6, Arhgef10, Arhgef6,
Arid3a, Arid5a, Arl4aos, Arl4c, Armc9, Armh4, Arpp21, Arrb1, Arrdc5, Arsb, Arsi, Arsj, Art5, Arvcf, Asap2, Asb4, Asb9, Bnc1, Aspa, Asph, Asprv1, Atoh8, Atp11a, Atp1b1, Atp2a1,
Atp2b2, Atp2c2, Atp6v0a4, Atp6v1c2, Atp8a1, Atp8a2, AU015228, AU015836, AU018797, AU035318, Aurkc, AW822252, AY761184, Aym1, B230362B09Rik, B3gat2, B430209F14Rik, B4galt1, B930001P03Rik, B930095M22Rik, Bace2, Bag3, Bahd1, Baiap2l1, Baiap2l2,
BC019510, BC024137, BC026513, BC027072, BC030307, BC031353, BC043934, BC046404, BC048679, BC051019, BC051142, BC057022, BC089491, Bcl2l14, Bcl7c, Bcor, Bdkrb2, Bhmt, Bhmt2, Bik, Bmp7, Bpnt1, Brdt, Bsn, Btbd17,
Btg1, Btg2, Btn1a1, Btrc, C030016D13Rik, C030018P15Rik, C030027H14Rik, C130021I20Rik, C130023O10Rik, C130081A10Rik, C130089K02Rik, C130098C10Rik, C1qtnf1, C230031I18RIK, C2cd2l, C2cd5, C330004M20Rik, C87499, Ca15, Ca7, Cabp2, Cabyr, Cacna1g, Cacna2d2, Cacna2d3,
Cadps, Calb2, Calcoco2, Calcrl, Cald1, Calhm5, Calml4, Calr4, Camsap3, Capn5, Card11, Carmil2, Casp12, Casp7, Casr, Castor2, Cbfa2t2, Cbfa2t3, Cbln4, Ccdc102a, Ccdc117, Ccdc136, Ccdc149, Ccdc172, Ccdc180,
Ccdc68, Ccl12, Ccl25, Ccna1, Ccng2, Ccnjl, Ccpg1, Ccr7, Cd164l2, Cd2, Cd274, Cd276, Cd300e, Cd40, Cd55, Cd55b, Cd59a, Cd63, Cd7, Cd83, Cd8b1, Cd99l2, Cda, Cdc25b, Cdc42ep5,
Cdh11, Cdh13, Cdh20, Cdh3, Cdhr1, Cdhr5, Cdk15, Cdk5r1, Cdkn1a, Cdo1, Cdx2, Ceacam10, Cebpa, Cend1, Cep112, Cep350, Cfap157, Cfap206, Cfap299, Cfc1, Cgnl1, Chdh, Chgb, Chpt1, Chrd,
Chrna4, Chrnb1, Chrnb2, Chrng, Chst11, Chst2, Cic, Cimip3, Cited4, Ciz1, Ckb, Cldn10, Cldn23, Cldn4, Cldn5, Clec12a, Clec4a1, Clic1, Clic5, Clstn2, Cmip, Cmpk2, Cntn1, Col11a1, Col14a1,
Col23a1, Col4a5, Col6a3, Col9a1, Col9a2, Colec11, Comp, Copz2, Cotl1, Cpeb3, Cplx2, Cplx3, Cplx4, Cpm, Cpne5, Cpsf4l, Cpvl, Cpxm2, Cracd, Creb3l2, Crem, Crip1, Crip2, Crispld2, Crtc3,
Cryba1, Cryba2, Crygb, Cryge, Crygf, Csgalnact1, Csnk1e, Csnk2a2, Cst3, Cstad, Ct55, Ctcflos, Ctdsp2, Ctla2a, Ctla2b, Ctr9, Ctsc, Ctsh, Ctsw, Cttnbp2, Cuedc1, Cutal, Cux2, Cxcl10, Cxcl12,
Cyba, Cyp1a2, Cyp1b1, Cyp2c29, Cyp2d13, Cyp39a1, Cyp3a13, Cyp4f15, Cyp4v3, D030041H20RIK, D130076A03Rik, D17Ertd165e, D230017M19Rik, D230046O15Rik, D430019H16Rik, D530037H12Rik, D630004N19Rik, D630045J12Rik, D730003K21Rik, D7Zem2, D830013H23Rik, D830016K09Rik, D830050J10Rik, D930015M05Rik, Dapk2,
Dbndd1, Dclk2, Dclk3, Ddah2, Ddhd1, Ddit4, Defb30, Defb42, Dennd1c, Dennd3, Derl3, Dhrs7, Diaph2, Dicer1, Dip2a, Disp2, Dkk1, Dkk3, Dleu2, Dleu7, Dlg3, Dlg5, Dll1, Dll3, Dll4,
Dlx1as, Dlx3, Dlx4os, Dmgdh, Dmrt1, Dmrt2, Dmrt3, Dmrta1, Dmrta2, Dmrtc2, Dnaaf9, Dnah1, Dnah10, Dnah2, Dnah2os, Dnah9, Dnaja4, Dnajc6, Dner, Dnhd1, Dnm1, Doc2b, Dock1, Dok4, Dppa3,
Dpysl2, Dram2, Drc3, Drd1, Dsc2, Dsg1a, Dspp, Dtx3l, Dusp10, Dusp26, Dusp9, DUXBL, Dynlt3, Dysf, Dzip1, E030044B06Rik, E130102H24Rik, E130112N10Rik, E2f2, E330020D12Rik, Eaf2, Ebi3, Eddm13, Ednra, Efna1,
Efnb1, EG665946, Ehf, Ehhadh, Eif1ad15, Eif3a, Elf1, Elf3, Elfn1, Elovl6, Elp4, Eml1, Eml6, Emp2, Emx1, Endod1, Entpd2, Entpd3, Entpd5, Nbl1, Epha4, Epha7, Ephb2, Ephb3, Ephx2,
Ephx3, Eps8l2, Erap1, Erbb3, Erc2, Ero1b, Erp44, Espn, Esrp2, Esrrb, Esx1, Ets1, Eva1a, Eva1b, Evi5l, Evx1, Evx1os, Exph5, Extl3, Eya2, Eya4, Ezh1, Fabp3, Fabp7, Fads2,
Fam110a, Fam110c, Fam135b, Fam13a, Fam169b, Fam209, Fam219a, Fam221a, Fam236c, Fam241b, Fam3b, Fam3d, Fam50b, Fank1, Far2, Fat3, Fbxl12, Fbxl21, Fbxl22, Fbxo32, Fbxw10, Fbxw17, Fcmr, Fes, Ffar2,
Ffar4, Fgd1, Fgf14, Fgf18, Fgf21, Fgf22, Fgf5, Fgfr2, Fhdc1, Fhip1a, Fhod1, Ficd, Firre, Flrt3, Flt3l, Flvcr2, Fmo5, Foxd1, Foxd4, Foxf2, Foxl2, Frat1, Frem2, Frey1, Frk,
Frmd6, Frmpd1, Frs3os, Fry, Frzb, Furin, Fut4, Fxyd6, Fyb2, G0s2, Gabra3, Gabrp, Gad1, Galns, Galnt12, Galnt9, Galr2, Galr3, Gata2, Gbp2, Gbp2b, Gbp3, Gbp6, Gbp8, Gcgr,
Gcm2, Rgs16, Gdf9, Gfi1b, Ggt7, Ggta1, Gimap7, Gja4, Gjb1, Gjb3, Gjb5, Gjd2, Gjd3, Gli2, Glipr2, Glis2, Glis3, Glrx, Glt28d2, Gm10109, Gm11346, Gm11545, Gm11696, Gm12680, Gm12866,
Gm13016, GM1387, Gm14015, Gm16412, GM1643, Gm16478, GM1713, Gm38414, Gm4840, Gm5190, Gm5408, Gm5533, Gm5600, Gm6189, GM667, GM6920, Gm6999, Gm725, GM799, GM803, Gmnn, Gnai2, Gnb4, Gng8, Gpat3,
Gpc1, Gpd1l, Gpm6a, Gpr137b-ps, Gpr146, Gpr155, Gpr156, Gpr17, Gpr20, Gpr37l1, Gpr83, Gprasp3, Gprc5a, Gprc5b, Gprc5c, Gpx4, Gramd1a, Gramd2b, Grb7, Grhl3, Grid2, Grifin, Grik4, Grin2c, Grin3a,
Grina, Grip2, Grk3, Grn, Gsdme, Gstm1, Gstm2, Gstm3, Gstm5, Gstm6, Gulo, Gyg1, Gys2, Gzmm, H2-T10, H2-T22, H2bc18, H6pd, Habp4, Hacl1, Harbi1, Has3, Hat1, Hbb-bh1, Hdac11,
Heatr6, Hebp1, Hebp2, Hecw1, Helz, Heph, Herc3, Herc6, Hes1, Hes5, Hes6, Hesx1, Hexa, Hey1, Hey2, Heyl, Hhat, Hhipl1, Hid1, Higd1b, Hip1, Hip1r, Hipk2, Hivep3, Hk1,
Hkdc1, Hmcn1, Hmgb3, Hmgn5, Hmgxb4, Hmx2, Hnmt, Hormad2, Hoxc4, Hpx, Hrc, Hrh3, Hs3st3b1, Hs6st1, Hs6st2, Hsbp1l1, Hsdl1, Hsh2d, Hspa12a, Hspa12b, Hspb2, Htr1d, I830134H01Rik, Id1, Id2,
Id4, Idnk, Ifi27, Ifi27l2a, Ifi35, Ifi47, Ifih1, Ifit1, Ifnl2, Ift43, Igdcc4, Igf1, Igf1r, Igf2bp1, Igf2os, Igfbp2, Igfbp5, Igfbpl1, Ighv6-7, Igsf1, Igsf8, Igsf9b, Iho1, Iigp1, Il10rb,
Il15, Il15ra, Il17f, Il17rb, Il17rc, Il18, Il1rap, Il7, Inafm1, Inha, Inpp5j, Inppl1, Insig1, Insr, Insyn1, Irf1, Irf2, Irf2bp2, Irgm2, Irs4, Irx1, Irx2, Irx3, Irx4, Isg15,
Isl1, Isl2, Isx, Itga11, Itga7, Itga9, Itgb1bp2, Itgb3, Itih1, Itih5, Itln1, Itpr3, Itpr3os, Jade3, Jak2, Jakmip1, Kalrn, Kank1, Kazald1, Kazn, Kcnc1, Kcnc4, Kcne3, Kcng3, Kcnh2,
Kcnh8, Kcnj12, Kcnk6, Kcnn1, Kcnq1, Kcnq4, Kcnrg, Kcnt1, Kctd12b, Kctd18, Kctd7, Kdr, Khdc1c, Khsrp, Mpp1, Kif5a, Kirrel1, Kit, Kitl, Klf2, Klf4, Klhdc7a, Klhl13, Klhl21, Klhl24,
Klhl3, Klhl5, Klk1b1, Klk1b11, Klk1b22, Klk1b24, Klk1b26, Klk1b3, Klk1b4, Klk1b5, Klk1b7-ps, Klk5, Klk7, Klra20, Kndc1, Kpna7, Krt12, Krt16, Krt17, Krt42, Krt6a, Krt7, Krt79, Krt9, Lama5,
Lamp2, Lamtor2, Large2, Layn, Lclat1, Ldaf1, Ldhb, Ldlrad3, Ldlrap1, Lefty1, Lefty2, Letm2, Letmd1, Lfng, Lgals1, Lgals2, Lgals3bp, Lhpp, Lhx1, Lima1, Limk2, Lix1, Lman1l, Lmbrd2, Lmo1,
Lmo7, Lnx1, LOC14210, LOC433082, LOC545261, LOC545964, LOC548103, LOC665678, LOC674794, LOC676330, Lpar3, Lpcat2, Lpo, Lrrn4, Lrig1, Lrig2, Lrp8os2, Lrrc15, Lrrc18, Lrrc20, Lrrc4, Lrrc8d, Lrrc8e, Lrrk2, Lrrn4cl,
Lrtm2, Lsp1, Ltc4s, Lurap1l, Lxn, Ly6a, Ly6c2, Ly6g6e, Lypd1, Lypd6b, Lyrm1, Lzts2, Macc1, Macrod2, Macroh2a1, Maf, Mafb, Magea9, Magef1, Malt1, Man1c1, Man2a1, Map2k6, Map3k6, Gckr,
Mapk4, Mat1a, Mbnl3, Mcam, MCG_21548, Mdfic, Med12, Mef2d, Meig1, Mettl27, Mex3b, Mfsd6, Mgarp, Mgat4a, Mgat4c, Mgat5, Mical2, Milr1, Mims2, Mindy2, Mir503hg, Misp, Mkx, Mlph, Mmd,
Mmp15, Mnx1, Mob3c, Mobp, Mocos, Mok, Morn1, Mospd1, Mppe1, Mpped2, Mpzl1, Mrgpra4, Mrgpre, Mrln, Mrpl23, Mrps24, Msc, Mst1r, Msx2, Mt1, Mt4, Mtnr1b, Muc1, Muc13, Muc16,
Mustn1, Mvb12b, Mx2, Mxd4, Myadml2, Myb, Mybpc3, Mycbpap, Myh11, Mylip, Mymx, Myo18a, Myo18b, Myo1a, Nmi, Myo5c, Myom2, Myzap, Naaa, Naalad2, Naip6, Nalcn, Nanos3, Nav1, Nbeal1,
Nccrp1, Ncmap, Ndrg1, Neat1, Nebl, Neil3, Nek5, Neurog3, Nfatc4, Nfkbia, Nfkbiz, Nhsl3, Ninj1, Ninj2, Ninl, Nipal2, Nkd1, Nkx2-6, Nkx3-1, Nlrp4c, Nlrp5, Nme5, Noct, Nod2, Nol3,
Nol4, Nol4l, Npc1, Npc1l1, Nppc, Npr2, Npy, Nr1h3, Nrarp, Nrk, Nsg2, Nuak2, Nudt7, Nxn, Nxpe3, Nxpe4, Oas1a, Oas1b, Oas1c, Oas1d, Oas1e, Oas1g, Oas1h, Obox6, Oc90,
Olfml2a, Oplah, Optn, Or10al3, Or11g1, Or12e7, Or13c7e, Or13g1, Or14j6, Or1e17, Or1f19, Id3, Or4c10b, Or4d6, Or4n5, Or4p8, Or5m11b, Or5p58, Or5w17, Or8b40, Or8s10, Osbpl10, Osbpl3, Oxa1l, Pabpn1l,
Padi3, Padi4, Pak1ip1, Pak3, Palm, Panct2, Paqr5, Paqr8, Parm1, Parp12, Parp14, Parp3, Parp4, Parp9, Patl2, Pax3, Pcdhac2, Pcgf5, Pclo, Pdcd4, Pde1c, Pde2a, Pde4b, Pde8b, Pdgfrb,
Pdhx, Pdk1, Pdk4, Pdlim3, Pdlim4, Pdpn, Pdzk1, Pdzrn3, Pdzrn4, Peg10, Peg12, Peli2, Per2, Pfkm, Pgam2, Pgap1, Pglyrp1, Pgm2, Pgpep1l, Phactr3, Phaf1, Phc2, Pheta1, Phf13, Phf19,
Pik3cb, Pink1, Pirt, Pisd-ps2, Pitx1, Piwil1, Pkd2l1, Pkd2l2, Pkib, Pknox2, Pkp1, Pla2g12b, Pla2g4e, Pla2g4f, Plac1, Plch2, Pld1, Plekhf2, Plekhg1, Plekhg3, Plekhg5, Plekhh3, Plet1, Plin3, Plk3,
Plpp3, Plpp5, Pls3, Plxdc1, Plxna2, Pmepa1, Pnmt, Pnpla7, Podn, Poglut3, Poln, Pou6f1, Ppip5k1, Ppm1e, Ppp1r12b, Ppp1r13b, Ppp1r16b, Ppp1r1b, Ppp2r2b, Pramel13, Pramel17, Pramel39-ps, Pramel6, Prdm1, Prdm6,
Prdm8, Prex1, Mbp, Prickle2, Prickle3, Prkch, Prkcq, Prkg1, Rax, Prl8a9, Prlr, Prmt2, Proc, Proca1, Prox1, Proz, Prr19, Prr33, Prrt1, Prrt4, Prss22, Prxl2a, Psma1, Psmb10, Psmb8,
Psmb9, Psme1, Psme2, Ptch1, Ptcra, Ptgr1, Ptpn13, Ptprb, Ptprm, Ptprt, Ptprz1, Pmp22, Pycard, Pygb, Pygl, Pyy, Qrich2, Rab20, Rab30, Rab39a, Rab3il1, Rabgap1l, Raet1c, Raet1d, Rai1,
Ralgds, Ramp2, Ranbp3l, Rap1gap2, Rapgef5, Rasd1, Rasgef1a, Rasgrp1, Rasgrp2, Rassf5, Rb1, Rbm47, Rbms2, RBMY1A1, Rbp1, Rcan1, Rec114, Reck, Rel, Relb, Rell1, Retreg1, Rflna, Rgcc, Rgma,
Rgmb, Rgs3, Rgs7, Rgs8, Rhbdl1, Rhox4a, Rhox4c, Rhox4d, Rhox4g, Rhox6, Rhox9, Rhpn2, Rilp, Rassf4, Ripor1, Rln1, Rnasel, Rnf103, Rnf114, Rnf122, Rnf135, Rnf144b, Rnf148, Rnf152, Rnf180,
Rnf182, Rnf213, Rnf7, Ror2, Ror1, Rorc, Rp2, RP23-233B9.8, Rpgrip1, Rpl22, Rps27a, Rps6kl1, Rsad2, Rsph10b, Rtkn2, Rtl8c, Rtn1, Rtn4rl1, Rtp4, Rufy2, Rundc3a, Rusc1, Rusc2, Ryr2, Ryr3, S100a13,
S100a14, S100a16, S100a5, S1pr2, Saa2, Saa3, Sack1b, Sapcd1, Satb2, Scamp1, Scg5, Scmh1, Scn2b, Scn4b, Scnn1a, Scp2d1, Scrn1, Sct, Scube3, Scx, Sdc2, Sdc4, Sec22c, Sel1l3, Selenon,
Selenop, Sema3f, Semp2l2b, Senp7, Sephs1, Serinc5, Serpina1f, Spic, Serpinb6c, Serpinb6d, Sesn3, Sez6, Sfi1, Sfmbt2, Sfxn4, Sfxn5, Sgcb, Sgce, Sgcz, Sgk3, Spp1, Sgpp2, Sgsm1, Sh2d3c, Sh2d4a, Sh3bgrl,
Sh3bp5, Sh3glb1, Sh3rf2, Shb, Shisa2, Shroom3, SIGLEC5, Sik1, Sik2, Sin3b, Six2, Skint11, Slain1, Slc10a1, Slc12a6, Slc12a8, Slc13a4, Slc15a1, Slc15a2, Slc16a4, Slc16a5, Slc16a7, Slc16a9, Slc18a2, Slc18b1,
Slc19a3, Slc1a2, Slc22a1, Slc22a15, Slc22a17, Slc22a21, Slc22a23, Slc22a3, Slc22a4, Slc22a5, Slc23a3, Slc25a2, Slc25a20, Slc25a30, Slc25a51, Slc25a53, Slc26a9, Slc29a1, Slc2a1, Slc2a3, Slc2a6, Slc30a2, Slc35g1, Slc35g2, Slc37a1,
Slc37a2, Slc39a11, Slc39a4, Slc40a1, Slc44a1, Slc44a2, Slc44a3, Slc45a3, Slc45a4, Slc49a3, Slc4a1, Slc4a8, Slc50a1, Slc5a4a, Slc5a5, Slc66a2, Slc6a11, Slc6a13, Slc6a4, Slc6a7, Slc7a8, Slc7a9, Slc8a1, Slc8b1, Slc9a6,
Slc9a7, Slc9a8, Slco4c1, Slf1, Slit2, Sltm, Smad3, Smad6, Smarca2, Smarcd2, Smbd1, Smim5, Smoc2, Smpd1, Smpdl3a, Smtnl2, Snai1, Snai2, Snca, Snph, Snx21, Snx29, Snx30, Sobp, Socs1,
Sorbs1, Sorbs2os, Sorcs2, Sort1, Sox17, Sox18, Speer4e1, Sphkap, Spink7, Spire2, Spmip11, Spns2, Spo11, Spon1, Sppl2a, Spsb1, Spsb4, Sptb, Sptbn2, Sptlc2, Sqstm1, Srgap3, Srgn, Srrm4, Srrm4os,
Ssh1, Sspo, Ssty2, Ssu2, St6galnac2, St8sia1, St8sia2, St8sia5, Stard4, Stard8, Stat1, Stat2, Stra6, Stra6l, Stra8, Stxbp1, Stxbp4, Stxbp5l, Sult5a1, Svopl, Sycp3, Sync, Syne1, Synpo2l, Syt13,
Sytl3, Taar8b, Tacr2, Tafa4, Tamalin, Tanc2, Tap2, Tapbp, Tapbpl, Tbc1d8, Tbc1d9b, Tbrg1, Tbx3, Tbx4, Tbx6, Tcaf1, Tcn2, Tcp11, Tcp11x2, Tdrd7, Tdrp, Tead1, Tead4, Tek, Tesmin, Tex19.2,
Tfap2b, Tfap2c, Tfcp2l1, Tfeb, Tgfb3, Tgfbr2, Th, Thbd, Thrb, Thsd4, Thsd7a, Tiam1, Tiam2, Tigd3, Tinagl1, Tjp3, Tle6, Tm6sf1, Tmcc2, Tmem100, Tmem106a, Tmem108, Tmem114, Tmem117, Tmem119,
Tmem130, Tmem131l, Tmem140, Tmem145, Tmem154, Tmem171, Tmem178b, Tmem181a, Tmem184a, Tmem191, Tmem200a, Tmem213, Tmem231, Tmem25, Tmem255b, Tmem278, Tmem38a, Tmem50b, Tmem86a, Tmprss3, Tmprss4, Tmprss7, Tmt1a, Tmtc4, Tnfaip8

Study: PMID:19796622
